# nucleoside transmembrane transport

Organism: Bos taurus
Source: Gene Ontology annotations
Aspect: biological process
Evidence codes: IBA biological aspect of ancestor; IEA electronic annotation; ISS sequence or structural similarity

The directed movement of nucleoside across a membrane.

Genes annotated directly (2):
- SLC29A3 (solute carrier family 29 member 3): involved in, IEA; ISS
- SLC28A2 (solute carrier family 28 member 2): involved in, IEA; IBA

Genes annotated directly: involved in, IEA (5):
- SLC28A1 (solute carrier family 28 member 1)
- SLC28A3 (solute carrier family 28 member 3)
- SLC29A1 (solute carrier family 29 member 1)
- SLC29A2 (solute carrier family 29 member 2)
- SLC29A4 (solute carrier family 29 member 4)

Further genes annotated to more specific terms (1):
SLC25A26

Identifier: GO:1901642
Synonyms: nucleoside membrane transport
Parent terms: is a nucleoside transport; is a transmembrane transport
Child terms with annotated genes: purine nucleoside transmembrane transport (5); uridine transmembrane transport (5)
